Organism: Rattus norvegicus
Source: Gene Ontology annotations
Aspect: molecular function
Evidence codes: IBA biological aspect of ancestor; IDA direct assay; IEA electronic annotation; ISO sequence orthology

Genes annotated directly (4):
- Picalm (phosphatidylinositol binding clathrin assembly protein): enables, IDA PMID:11161218; IEA; IBA
- Zfyve1 (zinc finger FYVE-type containing 1): enables, IBA; IEA; ISO
- Adap2 (ArfGAP with dual PH domains 2): enables, IDA PMID:12018390
- Snap91 (synaptosome associated protein 91): enables, IEA; IBA; ISO

Genes annotated directly: enables, ISO (4):
Epb41, Frmpd2, Mcf2l, Snx10

Genes annotated directly: enables, IEA; ISO (6):
- Wdfy1 (WD repeat and FYVE domain containing 1)
- Zfyve16 (zinc finger FYVE-type containing 16)
- Eea1 (early endosome antigen 1)
- Wdfy3 (WD repeat and FYVE domain containing 3)
- Zfyve9 (zinc finger FYVE-type containing 9)
- Snx9 (sorting nexin 9)

Shown not to apply (1):
- Sestd1 (SEC14 and spectrin domain containing 1): enables, ISO

GO term: 1-phosphatidylinositol binding
Binding to a phosphatidylinositol, a glycophospholipid with its sn-glycerol 3-phosphate residue is esterified to the 1-hydroxyl group of 1D-myo-inositol.
Identifier: GO:0005545
Parent terms: is a phospholipid binding
